ALG14-AS1
Homo sapiens, Enrichr library lncHUB lncRNA Co-Expression

Set type: genes whose expression correlates most with the named gene across public RNA-seq samples
Resource: https://amp.pharm.mssm.edu/lnchub/

Genes (100):
TAS2R30, GPR21, ZNF460, TAS2R46, CEP57L1, CD200R1L, CD160, SLC9C1, NFAT5, USP45, ZNF717, HMBOX1, ANKRD61, FSIP2, KIF1B, ANKRD36B, SHPRH, INO80D, TAS2R13, ETDC, NEBL, ANKAR, TNRC6B, YAF2, ZBTB20,
KMT2C, ZNF91, SPDYE5, CLDN20, FSD1L, PHC3, QKI, PDZD9, TAS2R19, EVI5, DIP2C-AS1, ZBTB37, TAS2R31, DSPP, PRSS48, TAS2R50, PBOV1, OR1L6, CCDC7, ATXN1, PLEKHA3, TAS2R20, ZDHHC14, GDAP2, TAS2R4,
RO60, SUGT1, AKAP11, NOTCH2NLA, DLEU7, OR2D2, SPDYE1, SPATA31G1, PURA, POU5F2, ZC3H12B, ZNF519, OCLM, PP2D1, CDR1, AGO3, TYW5, N4BP2L2, IGIP, SPIN2A, ADAM20, GPR82, GCNT7, ARHGAP5, INTS6,
ZNF891, C11orf65, OR2AG1, EXOG, TAS2R3, MBD5, PROX2, RC3H1, LRP2BP, SPDYE16, DGKH, WDR74, NFIA, LRRTM2, UBN2, ASB14, SPDYE2, GPR52, NF1, BRWD1, SPDYE2B, KCNRG, RAB41, ANKRD36, MKLN1
